# protein localization to cell cortex

Organism: Aspergillus nidulans FGSC A4
Source: Gene Ontology annotations
Aspect: biological process
Evidence codes: IEA electronic annotation

A process in which a protein is transported to, or maintained in, the cell cortex.

Genes annotated directly (1):
- ANIA_00306 (actin-related protein 2/3 complex subunit 2): involved in, IEA

Further genes annotated to more specific terms (1):
- hymA (Mo25 family protein hymA)

Identifier: GO:0072697
Synonyms: protein localisation to cell cortex
Parent terms: is a protein localization to cell periphery
Child terms with annotated genes: protein localization to medial cortex (1)
